GO term: spindle microtubule
Species: Xenopus laevis
Database: Gene Ontology annotations
Description: Any microtubule that is part of a mitotic or meiotic spindle; anchored at one spindle pole.
Identifier: GO:0005876
Parent terms: is a microtubule; part of spindle
Child terms with annotated genes: polar microtubule (4); mitotic spindle microtubule (3)
Aspect: cellular component
Evidence codes: IDA direct assay; IEA electronic annotation; ISS sequence or structural similarity

Genes annotated directly (10):
- arl3.S (ARF like GTPase 3 S homeolog): located in, ISS
- aurka.L (aurora kinase A L homeolog): located in, IDA PMID:9454730
- aurka.S (aurora kinase A S homeolog): located in, ISS
- cep57l1.L (centrosomal protein 57kDa-like 1 L homeolog): located in, IDA PMID:17803911
- kif11.L (kinesin family member 11 L homeolog): located in, IDA PMID:19001501; IDA PMID:8026619; IEA
- kif11.S (kinesin family member 11 S homeolog): located in, IDA PMID:19001501; IEA
- kif2a.L (kinesin heavy chain member 2A L homeolog): colocalizes with, ISS
- ska2.L (spindle and kinetochore associated complex subunit 2 L homeolog): located in, IEA
- ska2.S (spindle and kinetochore associated complex subunit 2 S homeolog): located in, IEA
- ska3.L (spindle and kinetochore associated complex subunit 3 L homeolog): located in, ISS

Further genes annotated to more specific terms (6):
- cul3.L (cullin 3 L homeolog)
- tubg1.L (tubulin gamma 1 L homeolog)
- haus8.L (HAUS augmin like complex subunit 8 L homeolog)
- haus3l.L (HAUS augmin like complex subunit 3 like L homeolog)
- klhl21.L (kelch like family member 21 L homeolog)
- cul3.S (cullin 3 S homeolog)
